Organism: Homo sapiens
Source: Harmonizome dataset Kinase Library Serine Threonine Kinome Atlas
Set type: kinase
Association: substrate-kinase associations from high-thorughput phosphoproteomics data
Measurement: protein phosphorylation by PSPA

Genes (100):
RASSF1, PLXNB1, ARHGAP11A, KMT2A, KSR2, TTN, TTC39B, TP53RK, TRIM17, EPS8L1, BTK, SCAF1, PDE3B, PDE3A, UBE2O, LEMD2, BRCA1, KIF27, KIF23, EHBP1L1, HEXD, MKI67, ATF1, WRNIP1, PRICKLE3,
PLIN5, DMXL1, FLJ22184, CREBZF, PRRT3, CCDC120, ZNF687, CDC42BPA, PELI1, ZMYM4, CTDSPL2, DEPDC5, RBM34, P2RY2, SIK2, CTR9, AKAP12, WDR81, SEPTIN1, TRPS1, MVD, SOX9, SRSF2, NEO1, SLC8B1,
LYAR, SLC6A15, URI1, PRKD1, PRKD2, PRKD3, RARA, SUPT16H, DUOX1, HBP1, GPR15, ATAD2, ANKRD33B, KCNN2, FHOD3, OBSCN, SORBS2, RIPK1, ABLIM3, DDA1, USP35, ILDR1, CDCA2, DSP, BMAL1,
RARG, PPP1R12A, EI24, SLX9, BOD1L1, CLASP1, TWIST1, PFKFB2, SETD2, INTS3, BEGAIN, CDC25B, KCNH2, KCNJ16, PREX1, SECISBP2L, MPIG6B, ATOSB, ALPK3, LLGL2, PHC3, NUFIP2, KANK1, LRRFIP2, LARP4B

Gene list: RSK3
ribosomal protein S6 kinase, 90kDa, polypeptide 2. This gene encodes a member of the RSK (ribosomal S6 kinase) family of serine/threonine kinases. This kinase contains 2 non-identical kinase catalytic domains and phosphorylates various substrates, including members of the mitogen-activated kinase (MAPK) signalling pathway. The activity of this protein has been implicated in controlling cell growth and differentiation. Alternate transcriptional splice variants, encoding different isoforms, have been characterized. [provided by RefSeq, Jul 2008] (NCBI Entrez Gene Database, 6196)
